Organism: Caenorhabditis elegans
Source: Gene Ontology annotations
Aspect: biological process
Evidence codes: NAS non-traceable author statement

Genes annotated directly (2):
- ubc-13 (Ubiquitin-conjugating enzyme E2 13): involved in, NAS PMID:24595290
- uev-1 (Ubiquitin-conjugating enzyme E2 ): involved in, NAS PMID:24595290

Complexes and other annotated entities (1):
- ubc-13-uev-1 ubiquitin-conjugating enzyme E2 complex: involved in, NAS PMID:24595290

GO term: positive regulation of protein K63-linked ubiquitination
Any process that activates or increases the frequency, rate or extent of protein K63-linked ubiquitination.
Identifier: GO:1902523
Synonyms: positive regulation of protein K63-linked polyubiquitination; up regulation of protein K63-linked polyubiquitination; up regulation of protein K63-linked ubiquitination; up-regulation of protein K63-linked polyubiquitination; up-regulation of protein K63-linked ubiquitination; upregulation of protein K63-linked polyubiquitination
Parent terms: is a regulation of protein K63-linked ubiquitination; is a positive regulation of protein polyubiquitination
Regulates: positively regulates protein K63-linked ubiquitination
